Set: GP5D (part 1 of 2)
Species: Homo sapiens
Database: Harmonizome dataset COSMIC Cell Line Gene Mutation Profiles
Set type: cell line
Association: gene-cell line associations by mutation of gene in cell line
Measurement: gene mutation by data aggregation

Genes (5097):
PDE11A, BIRC3, KCNB2, FBXW7, ADNP2, NUP205, PLOD2, TMEM143, CFHR4, GALR3, CCDC40, FASN, VRK1, RBM6, EXOSC9, USP31, DEFB132, ZNF433, P2RY6, IRF8, CPED1, LATS2, PXMP2, FLRT3, DHX36,
FBXO10, PDE4A, KCNH8, LRBA, ADAMTS9, CHAF1A, DTX2, SLC7A14, LRFN2, CACNA1E, SYT13, HSPH1, DYRK2, PASD1, EPYC, ASCL4, ZNF345, FBF1, SPEG, HTATIP2, KDR, FERD3L, EP400, FREM2, RRP1B,
CEP43, MAP3K2, KCNJ15, CHD9, CDH4, PIGB, PCTP, ANKS1B, PMEPA1, ZSCAN31, OR10K1, GOLGA6A, OSTF1, CYP39A1, GGT5, PLEKHM3, OTOA, SEPTIN4, SYNCRIP, SLC7A8, ZNF426, RHBDF1, FANCB, SLC3A1, STAT3,
AADACL3, ARMC5, COX10, GOLT1B, MCM9, ALDH9A1, CYP4F8, ETNPPL, ADAMTSL3, UBA1, CMBL, FGF8, CCNT1, SYNDIG1, PRKDC, SLC25A14, CEP135, GRIA2, SREK1, ETFRF1, ORC3, PALMD, FRS3, SRSF6, EIF2B4,
MAP3K1, THUMPD2, ITGB3, KERA, IPO5, ACTN3, PCDH10, EPC2, CPNE8, PLA1A, OR6C76, AAGAB, ST18, CCM2, FAM171B, POFUT2, SAMSN1, CLCC1, RBM41, MTR, CDX4, COL12A1, AP2A1, CYP1A1, TTC23,
TTC28, CPEB2, OR51S1, STK38L, LRP8, ABCA5, OCA2, UBE2D2, PTPRA, CAP2, STAG2, SMPD4, TBC1D1, NTSR2, RHO, DEPDC1B, UVRAG, TPR, FPR1, KIF20B, FMO5, SLC35B4, ZBTB5, BCL11B, FUT2,
SPAG9, PIK3CD, SH2D4A, ADCY10, DYSF, NRXN2, RBFA, MAGI2, RERGL, KLF3, FRMPD2, UNC45B, CRYGD, FLNB, MYH11, PFKFB1, RUFY1, CDKL5, SORCS1, SBNO1, BRS3, GRM1, TTF1, EHD3, EED,
LAMB4, HS3ST2, SPTY2D1, UPF3A, PAK1, GNAT2, CCDC158, ZNF780A, SLFN5, HNRNPM, PHF20L1, PLSCR1, HCN3, CXCL2, TBC1D14, CSNK2B, MAST2, ZNF99, ABCD2, TRIM64C, SIRT4, SSR1, LGI1, SCFD2, LMBRD1,
FNIP1, NHS, ZNF507, UBLCP1, CIDEB, FSIP2, ARID1A, SUMO3, TAF3, FUT8, NAXE, GRID1, TSHR, WDR72, MAN1B1, PCDHB5, VEGFB, FURIN, F2, SARS2, CRX, CPSF4, KLF12, AKAP9, CALB2,
PACS1, PTCH1, SEMA6C, RGS3, KLHL34, CGNL1, PGBD5, OTOL1, BICD1, MARCHF6, IGFBP2, MACF1, OR2A7, MTMR6, SASH1, RNF40, APBA1, UGT2B15, THBS4, HSD17B10, MPHOSPH8, TMEM17, MTA2, DLGAP5, CTCFL,
ELAPOR1, NIBAN2, CDC73, TFPI2, OR14C36, GUF1, APC2, PEX11G, FBXW8, DLGAP3, TRAK1, BCR, NCAPG2, API5, MYO10, JAK1, SH3BP5L, ZNF468, RNF34, KMT5A, GYPA, PLXND1, SMC6, CKAP5, USP35,
GLUD1, SH3GL3, THG1L, ADAMTS13, DLD, ANKRD30B, HACD4, ZNF660, RAD18, SETD3, SLC52A2, KIF26A, WNK4, CASZ1, KIF1B, WASHC4, ACE, F10, TSPAN10, MYEF2, CUL4B, WNT9A, SPATA21, PGF, DLG1,
OR5D3, LYPD2, ETV5, DDX12P, ANKRD34B, FHIP2A, ZFP36, HNRNPCL1, SPTAN1, SLC7A2, SRRM2, DDO, PSG3, PTTG2, PIWIL2, KCNE4, CDCA7L, SLC27A3, SYTL4, PPP2R5D, OTOGL, RPS7, FBXO43, SMYD2, CCDC110,
ZFP36L2, PDE3B, GPR4, TECPR1, SNCB, PCDHB14, HOXB1, ZNF236, TMEM63B, SNAPC4, CRELD2, COL5A2, LARGE2, ACCS, ARF3, MBTPS1, PPP1R3B, SNAI3, ZYG11B, ATRX, CASR, LRFN3, CLXN, USP46, USF3,
MPRIP, ZDBF2, PDGFC, ASCC3, PPP2R2C, ZNF579, SOX18, CENPK, KLHL23, CRIPAK, OGDH, TIAM1, ARHGAP17, GPRC5B, EMX1, NSRP1, CCDC80, BMP8A, LPAR3, YME1L1, SLC4A11, ARCN1, XG, ATP8B4, HMGCLL1,
OR1C1, GCA, CCDC74A, ZNF562, SEMA6A, CDON, IL2RG, PARP8, GPR119, FAM90A20, S1PR5, COPS2, ANKS6, IGFN1, SELL, SEMA4A, BAX, RAD52, MYMK, ADGRB3, APBB1IP, SIDT1, TAS2R16, H3C11, CNOT1,
ULBP1, TMEM151A, IFT122, ATP2B2, MSH6, TTLL6, ST6GALNAC4, DROSHA, ZNF341, KRT8, IL6ST, RFX5, SFMBT1, TEKT1, DMGDH, CHRNG, GLRB, WDR33, GIGYF1, PRICKLE1, OGFOD1, TENT4B, PLCE1, SCARB2, OTOG,
TSEN34, NEDD1, PAN2, PDZRN3, DMRT1, APOBEC3F, PRSS12, MID1, HBG2, CRYZL1, KRAS, SLITRK2, MYORG, LRIT3, RAB6B, TRIML2, GOLGA8R, LRCH1, ANKRD18B, CNN3, KLK8, BLTP1, NBEAL1, PER2, DENND4B,
ZNF69, TTC9B, SCN7A, OR6Y1, MAP1S, TMEM86A, ZNF594, DPY19L2, C1QTNF2, MUC6, PLAU, BRMS1L, GOPC, PLXNC1, SEPTIN8, MEX3B, AADACL4, ADAMTS20, DNTTIP2, ITGA4, MRPL49, CCNK, TRIM42, OR52J3, ZFYVE26,
EPHB1, GPRIN1, FAM124A, HNRNPDL, SLC20A2, LRRK2, BAZ2A, SPHKAP, BRD1, PSMD2, PTPRN2, GPR153, EPS15, KCTD19, BCL7B, PTEN, ZNF354A, DUSP6, GRXCR2, ZNF430, IQGAP2, DOC2A, TRMT5, AMY2B, GGCX,
GIMAP8, AFP, TCERG1L, TMEM11, EXOC6, CENPE, ZHX3, FAT1, DIO1, TRPM4, MIGA2, MALT1, VRK2, PKN2, NEB, SLC22A1, DNAH7, KRT1, ODAD2, MPI, WDR44, SNRK, PTPRZ1, YLPM1, TGFBR1,
MYO16, IFIH1, NXPE1, EGR1, NPDC1, PRR14L, HPS1, ASTL, TSPAN11, RND3, AXIN2, SCN11A, OR2A2, TSHZ2, TNIP1, DCAF8L1, ATXN10, WDR90, SETX, SMAD6, ERICH6B, ATAD3C, ATP6V1D, ZNF75D, SFXN1,
MAML2, ZNF124, ZNF100, NUP153, SLC10A3, ZNF318, ANO7, POLK, GSX1, KLHL1, SNTB1, PLPPR4, ZNF347, RPS6KA2, SPATA4, FRAT2, PCDH7, VCAN, GAREM2, VAPA, STEAP4, DOCK2, OR5AR1, POP1, LACTB2,
ABCC9, ZNF438, ATP12A, IARS1, GCH1, EFCAB14, GNRHR, ITGB8, RAPGEF1, KIF11, ABCC8, LIMA1, LRIG1, TBCK, SLC9B1, GAS2L1, SLC2A11, SLC4A2, IL24, DOHH, CCDC144NL, GRB10, KAT6A, RAPGEF2, LDLRAD3,
SLC6A16, FLT3, EPM2A, MAP4, DNAI4, TRIM44, PGBD1, ADAR, ZNF841, TFDP2, GALNT15, SYNRG, ZEB1, PDLIM3, PMFBP1, TNFRSF4, SLC9A2, CT47B1, OR10X1, TRIM56, ADAMTS10, AK9, ZNF317, TOR2A, KMT2D,
UBR1, HOXA3, PTPN21, PCNX3, EFL1, PRAMEF6, FLI1, ELOA3P, KPNB1, EPB41L1, EPM2AIP1, ECHDC1, HK1, AGL, PRPF6, IGSF10, ABTB2, MBIP, ATXN7, PRKAB2, OR2W3, TMC3, MPZL3, TASP1, CCPG1,
SPIRE2, ST8SIA3, NSMAF, REL, ALG10B, SEC14L4, SPON1, ZNF638, GGPS1, LRRC47, GPR101, POLR2I, HDAC4, PPM1F, COPS8, STEAP1B, ADPRHL1, PRKCI, ABCA3, PLK2, RCBTB2, INPP4B, DENND1B, MAML1, EIF2B5,
SLC5A8, TESK2, SLC6A2, PWWP2B, FEZ2, KREMEN2, AHRR, EPB41, BHMT2, ETV1, ZNF77, ZNF536, HLA-B, MMRN1, ZNF337, SPAG5, LPCAT2, METTL17, ABCA12, ARID1B, EIF3M, CDK11A, WDR1, QSOX1, FBXW10,
IFI16, TRPC1, NCOA7, TMEM121B, MKI67, MT1E, TADA3, TMPRSS7, CD14, LAMA4, ARHGAP29, DENND2B, DCAF4L2, AMH, TGFBRAP1, EDC3, DENND5B, ZBTB43, MYPN, FAM135A, NLRP4, GTPBP2, SCN2A, OR5H15, ACSM5,
ZNF326, TRPC4, ABCA7, LRRC17, EPPK1, BRSK1, KRTAP24-1, GGT6, IL5RA, POU1F1, OC90, SLC35F2, LRP2, ASIC5, BRWD3, RABEP2, FERMT1, ADAMTS15, IPO4, NUP98, TJP1, TPO, DDX56, MAN1C1, PCSK9,
TDG, NR2C2, POLR2A, ALKBH8, HHATL, CHD8, GDI1, TANC1, RBFOX3, CELF2, FMO6P, GPR161, MAP4K4, TSPOAP1, ZFYVE16, TGFBI, AK8, PTPN7, TNFAIP2, CHRNA3, OR7A5, CACNA2D3, ZNF816, MXRA5, OSGIN1,
TSLIG3B, BICRAL, ZNF517, ALKBH4, LRRN1, PDE1C, DHX37, FAM47C, ZNF544, EPC1, PRDM16, APC, MAP3K12, TXNDC11, KAT6B, PPP4R4, OR5I1, ARHGAP23, TCTN1, ZNF778, USP13, SLC8A1, CAMSAP3, MBD5, LMLN,
MAK, XAB2, TARDBP, FLCN, ZNF625, CCDC22, MRPS30, CALCRL, COL3A1, FARP1, AATF, ADRA2C, CBLL1, NELL2, CD1D, OR8J1, C1QTNF7, PI4KA, CHRNA5, GRAMD1A, UPF1, ZNF443, ALG9, SF1, SATL1,
CHRFAM7A, SQLE, MIA3, TTC29, UBE2O, LPXN, RAB11FIP2, EVI5L, KCNMA1, NPM1, CAPN5, ADRA1A, TRIM33, CTR9, ZNF234, VPS13C, APOH, ANO8, PARS2, CELA3B, WDR62, CHERP, TMEM140, TRRAP, ARHGEF6,
FAT4, PPFIBP1, DOCK9, CLK4, VPS13D, SLC46A2, CASP3, BABAM2, RGS9BP, NEUROD1, SMAD4, RGS22, TFAP2B, WIPI2, AP5Z1, PHC3, ZNF805, FAM117B, ABR, CCDC152, PTCHD4, ZNF275, ZNG1A, OR2C1, KIR3DL2,
ORAI2, NOL12, CHAT, KANSL1, GLRX2, PAICS, MRPL46, DCAF5, LGR6, PYGO1, SBNO2, CYP3A4, CADM1, ADAM22, CCDC38, ABCD3, FAM178B, FOXRED1, RAB40C, L3MBTL1, ADAMTS1, DNAH17, EGFLAM, TJAP1, ZNF684,
CMIP, TENM4, LIG3, STXBP3, AGAP2, RNF20, AQP2, LAMC3, ACOT9, CMYA5, GALNT2, MIER2, MYH13, PAXIP1, CHRM2, DNAJC8, ETS1, ARL2, MTARC1, UBA2, BICRA, CHD1L, PTPRC, FBXO17, TESPA1,
INSRR, NAA15, ADAM9, KCNK18, EFNA4, WASF3, DIP2A, MORF4L2, TANC2, ROBO1, TRPM2, PML, ADGRL3, HBE1, MUC4, PBRM1, IGSF3, LAGE3, SMARCA4, HNRNPH1, GLUD2, ZP4, ZNF354C, HSPA12A, ALDH1A3,
TDRD12, NOCT, PRRC2C, PRSS21, TRIM60, OXER1, FRMPD1, PSME4, NAGLU, IMPA1, CORIN, NBPF10, IGSF9B, RALYL, TUT4, SCN2B, POMT1, CD209, MAGEA1, LPA, CORO1C, ETNK1, RTTN, DDN, DCP1B,
TMEM117, BMPER, SEC24C, ORC1, PKP2, TAS2R40, H3C6, PLBD1, DYRK4, DCX, METTL21C, SART3, MS4A5, CFH, PIR, UPRT, TMC5, RBBP7, GGTLC2, RFWD3, ARHGAP21, GALNS, CCN1, RIOK3, TTK,
OR52R1, GPR158, AMIGO3, ARHGEF26, VGLL3, UBR4, KLHL33, SLC5A7, KIAA1210, ZNF185, KCNU1, ZNF212, ERV3-1, PAMR1, MMP15, ADAM20, RASGRP3, HMGCS1, OR5B3, WDR74, GJB4, ZFYVE9, CRMP1, EIF2AK3, CAPS,
ZXDA, EXTL1, HBP1, PDGFRA, SSTR4, USP15, FSTL4, WNT16, CLCN1, BAP1, TENT4A, ELMO2, OR9G4, MCAM, ATP11A, PRODH2, BAG6, MME, IRX2, ZNF764, ANKRD1, SNIP1, MOSPD2, EDIL3, ATCAY,
CENPV, KLF11, PGM3, WDR17, LRIG2, ZNF804A, CNOT4, DOCK3, NLRP5, NRG1, TUBB2A, TMEM39B, TADA1, SRSF7, KRTAP11-1, DERA, TSC22D3, SHKBP1, IL7R, RALGPS2, CNDP1, AFTPH, CNDP2, ZNF184, PSAP,
COL24A1, TTC14, FEZF2, FFAR4, LMAN1L, ZNF33B, SDK2, LHCGR, PHACTR4, ECSIT, PIGZ, VPS4A, IL1RAP, ACD, TLK2, ZBTB20, CCDC47, HAND1, HR, SLC4A4, TRIM51, RIC3, RIT2, COL25A1, OTUB1,
TARBP1, IFNL3, ALG13, GULP1, CUX2, MYH2, ATP6AP1, GOLGB1, AKR1C3, JAK2, CNTNAP4, WDR6, AIRE, GABRR3, GOT1, HERPUD2, HTRA1, TUB, AHCTF1, KCNS1, CEACAM18, ZNF646, COG7, ZXDB, ADCY9,
PSMB6, ZNF141, MAML3, HECW1, ARK2C, ADCY8, ELMO1, HEG1, MYO1E, ADAMTS7, USE1, PEG3, GP1BA, OTUD6A, ZXDC, FOXP1, PIGT, CYTIP, PIEZO2, HTT, RRP9, DDX43, TPP2, CHST10, ALYREF,
DCC, CHL1, FETUB, ZNF765, ADAM23, ZHX2, OR6B3, STX2, SULF1, ATP13A5, MROH7, FOCAD, FBH1, GDPD2, GABRB3, TBL1XR1, HS3ST3B1, SNED1, PSPC1, VAX1, MCF2, DEPDC5, UPF3B, ADAMTS5, SNTN,
SYT10, NAMPT, ARHGAP33, SACK1F, ARMCX4, MUC2, ZNF705G, ZNF135, ENOSF1, DLEC1, ZNF423, SLC17A8, ALS2, SERINC2, CYFIP1, DSN1, CDS1, PRAM1, CPLANE2, ITPR3, RNF151, TFDP3, PLD2, SH2D6, DPPA2,
CCNE2, ZBED5, PRDM13, BTRC, ANKRD60, SMC3, RNF26, CTC1, ZNF773, NEK8, ZNF730, PCDHB16, MOGAT3, CCAR1, PDZRN4, P2RY12, RTEL1, POLD1, TDRKH, UBD, ATP10D, SEC14L3, EPN2, TRHDE, TNFRSF11A,
FAM117A, C1QC, CTTNBP2, ADAMTS17, ANKEF1, CD5L, EIF5B, NOX3, SCN1A, PPP1R18, COL23A1, MEFV, CAMSAP1, PHKA1, RANGAP1, NCKAP5, FN1, VTA1, SUPT7L, OTX1, PCDHA1, VSTM4, TMEM53, ITPKA, RTF1,
SPECC1, ITGA10, SYNPO2L, DCLRE1C, MMRN2, GFRA3, ISLR2, PFKP, PTPRS, BRDT, FBXO4, TOB1, CCDC66, BTAF1, VPS26C, HSPA13, CCDC59, OR10J3, CNTN1, CGN, NLRP3, APP, CFP, BAZ1A, JARID2,
MPDZ, PCNX1, ARHGEF11, HIPK1, FSTL5, MTHFD2L, GNA13, GAP43, GPR180, KRT39, SPTBN4, OR5T3, FGL2, ITPKC, NEMF, LCLAT1, PNMA3, PWWP3B, SLC2A3, MYOM2, MCF2L, TRPM6, SLC9C2, WDR82, VPS45,
GAK, ANKIB1, PROK1, SLC6A5, TACC2, MDGA2, PCDHGA5, POLL, OAS3, PAPSS2, NR3C2, SLC6A14, IFNA21, DOCK11, ETV2, NTRK3, PTPRH, CELSR1, TRAF6, CYP8B1, CABP4, DMBT1, DNAH11, PPP1R13B, DYNLT2,
GEMIN5, TRIM22, CORO2B, GLIPR2, INTS6L, CBX1, MUCL3, MYF6, GZF1, NME5, PKNOX2, PPP3CC, MST1, CHST13, AP4B1, TAFA2, PCDHA2, ZSWIM5, CATSPERG, SLC16A14, TGFBR3, DDX60, OR51E2, GRPR, CES5A,
MC5R, CDHR2, MYO1C, PDE8B, HPSE, FADS2, SMPD1, OR10W1, PIWIL3, SLC28A1, USP6NL, ZNF813, LDHAL6B, UBXN8, CRBN, ACAP1, SMAD9, PCDH15, GAREM1, ALOX12, PEX12, RIDA, DPAGT1, MRPS22, LARS2,
ZIC1, NOTCH3, CDC5L, ITFG1, DCTN4, MAB21L1, KLRF1, DOCK10, MMP14, GDF7, VWA5B1, MAP7D1, KCNA4, ZFC3H1, SRSF3, B4GALT5, OPN3, CCL4L1, STT3B, RAD9B, HOXB9, CERS1, MAP2K5, TSN, CELSR2,
BMAL1, SLC12A4, CXADR, DQX1, LENG1, B3GAT1, NAV3, ZNF606, TRIO, ZNF383, STK16, AGXT2, PER1, SMARCA2, IZUMO3, PRDM6, PKD1L2, NELFB, GLP2R, HTATSF1, ARHGAP36, JAG2, ATP10A, CFAP65, BEST3,
MTNR1A, CDH13, PAPOLG, EIF3D, CYP1B1, RNF111, MPP4, EVC2, LRRC38, ADAMTSL2, KIF21B, LDLRAP1, CEP131, ZKSCAN4, DNAH9, GASK1B, TGM2, PLCXD3, HERC1, ENPP2, PSD, SPTBN1, MSANTD1, ZNF567, P2RX6,
WDR5, GLI1, ZSWIM8, EEFSEC, IMMP2L, ZCWPW2, INPP5E, IRX1, FRMD4A, UFSP2, ERLIN2, CDCA4, PDCD11, LZTS3, NDUFA9, RBMXL2, G6PC1, RBMXL3, NANP, OSBPL8, CDC25B, NISCH, MYL12A, NHSL1, ATP9A,
GABRA2, IFNE, SH3RF3, VAX2, SOHLH2, SUN2, HDAC2, THBS1, FAM227A, EPHA3, PDE8A, ABCE1, HECW2, SRPRB, HNRNPUL1, LAMA1, ZBTB45, SLC7A1, ALG6, CLMN, PGLYRP2, FGFR1, GUCY2D, TMEM132C, MED12L,
LEFTY2, SGSH, GRHL3, POU4F2, LRRC8B, ELOA, ROBO4, BMP2KL, GAS7, XK, MUC5B, SSBP2, NUDT1, ELAVL3, CC2D1A, SEPTIN11, MTFR2, CCDC18, TBL1X, DHCR7, MTRR, LRP1B, MBP, CCN3, ELF1,
ERCC8, TBC1D8B, IKZF1, LGSN, CDC40, CHPF, IFT88, CSDE1, SORCS3, SYBU, ZC3H12B, JAM2, GK, ALB, ARHGAP30, CNBD1, RNF157, ESYT2, KCNJ4, MFSD6L, KIRREL2, SPIN3, GRIK3, SYNJ1, LETMD1,
TULP4, MTDH, MAST4, GSX2, ADPRS, LAMC1, RANBP17, ZNF827, NEK4, PTPRG, CAPN10, DHX34, SSX9P, TMEM18, TNNT1, HEATR1, ZNF729, KIF26B, DGAT2L6, POLA2, SLC9A9, FMO2, RNF187, IFRD1, NKX2-6,
DDX60L, SRRM1, NOL4, CCT8L2, NOS2, TNRC18, TMEM131, AP1S1, DOCK1, MAP3K13, EXOSC7, USP25, ELAVL2, PRSS36, CTSG, IL23R, UNC5C, RNF4, LCP1, WWC2, PLPPR5, ANGPTL6, PAOX, NMRK1, PCDHGB3,
PHF14, ABHD17B, WDR11, ZFHX2, CHDH, SYT16, FAM193A, SRP72, F12, NDUFS7, C2CD4C, FAT3, SEPTIN6, SPATS1, VPS41, VEZF1, PXDC1, WDFY4, EPHA7, ENOX2, SPTBN5, CCDC39, SSH1, DNAH10, PASK,
SCG2, SRC, KRTAP4-8, GVQW1, GIPC1, NFE2L2, SLC25A36, DGCR2, AQR, BAHD1, SLC4A3, LZTFL1, CEP290, GATA2, LHPP, FBXO7, MSMO1, GALNT9, MNDA, PDP1, CACNG7, SYNE1, OR1N1, CYP3A5, SPG11,
KLHL13, LRRC41, CEP162, BOLL, H2BW1, NAF1, SLC17A1, TPCN1, ACTL6B, ZNF268, TDO2, GRM7, GAB2, TFDP1, ZNF804B, RYR2, CRYBG3, EYS, ABCF3, KIAA1586, CPB2, HEPN1, RIC1, TRPV1, APAF1,
AMFR, PCDHA13, PRKACA, SLC4A9, FBXO31, TUBA1C, GNPTAB, ASH2L, MAGT1, DZIP1, CEP57, MAEA, OR10P1, SLC25A31, NPB, RALGAPA2, MIOS, C6, ITPR2, GPM6A, ABCB5, TPD52L1, FAT2, WDR45, MED27,
TTC39B, TJP2, IGSF1, COQ8A, IMPG1, DHX38, NPRL3, HPGDS, LIN37, ZNF138, CARM1, SAFB, PIK3CA, ACADS, SEC16A, GLI3, HEMK2, XPNPEP3, UBE2N, OR4M2, NDEL1, CASS4, ZFP30, BBS12, ZSCAN22,
GRIK5, TM2D3, MAP3K6, KAT2B, OR8U1, CLASP1, ORC2, TTC8, MIS18BP1, CKLF, ZNF395, SLC6A8, NCDN, TMEM62, LENG8, NR4A2, UBE2NL, ZSWIM1, ALG2, ZNF3, TENM2, SLC44A1, ARID4A, LAMP3, SLC9A7,
PDIA5, IRS1, SOX7, IFT74, ASB1, LIFR, LRRC66, TNFSF18, SMARCA1, ZNF845, PLEKHH1, UGCG, RFC5, PCDHGB1, MARCHF2, OTUD5, MYH6, TBK1, FAM120A, STEAP1, ZNF280D, KIAA0586, DYNC1I1, DYNC2I1, CYP2S1,
PLXNB1, ATXN2L, DAPK1, PSMD7, CCNF, OR2F1, CADM2, IL20RA, SCPEP1, PDCD1LG2, BRD3, MRPL45, GDF6, AGT, ZNF333, TPTE, CCKAR, RRAS2, CBX8, TDRD6, ARL4C, TLE1, TMEM108, TMEM132A, ZFHX3,
COL6A2, CST4, BLZF1, CBFA2T2, NUBPL, VAV2, HDAC3, SLC4A10, TMEM31, GPRASP1, CLMP, MAPK11, TIMM8B, NBEAL2, HACD1, UBQLN2, RRM1, RAPH1, CDIPT, NSD1, PCK1, TELO2, FAM110A, RIMS1, OR6Q1,
SLC10A2, MEGF8, DLL1, ZFPM1, KIAA1671, FAM47A, CYP24A1, GNAZ, IL15, RHOA, STOML3, RGS6, PUS1, CACNA1H, TBC1D17, IL17RB, EIF5, FAM135B, RPAP1, TUFM, WNK1, CXCR2, PDZD9, MYO9B, HAS1,
FOXG1, ADARB1, NKAP, EML3, GC, MRGPRX3, CCDC61, TEP1, MRPL22, PLK4, MCEE, VEZT, MZF1, DSCAML1, SLC22A14, KMT2A, DCBLD2, TENM1, TRIM37, GUK1, RAB40B, SF3B2, EXOC4, TARS2, BARHL1,
ZNF226, FZD10, PSTK, MAP2K3, F8, GP2, PDE6C, FILIP1, ATP1A2, SPEF2, UACA, ANK3, TSR2, SLC37A1, ANKRD34A, ZC3HAV1, SLC25A13, KDM2B, LRRTM1, GCNA, TEK, VWA8, MYT1L, VPS50, UPK3B,
PAX1, TICAM1, CASKIN2, TBC1D25, TRAFD1, TOMM22, POM121L3P, TLX2, TMEM59L, MET, ICE1, MLLT6, GPR156, LAMA5, MYH10, SRPRA, TBR1, DIAPH1, SMTNL1, MAP7D3, WRAP73, TMEM161B, NSD3, POC5, AK5,
LAIR1, PCDH19, TRIM66, MAU2, PDE3A, SPTBN2, RIPK2, TMEM175, RTCA, MATR3, PAPOLB, CCDC122, MINAR1, NR4A1, BTNL9, CCAR2, KIF20A, MAP3K15, PABPC5, FBXO48, ANKRD50, ALDH1L2, UPB1, OTUD4P1, ZNF462,
LGALS9, NIPA1, SACK1G, AP4E1, KDM3A, RAG1, VAC14, SCN3A, ESD, ENO4, SCFD1, RUBCNL, ALDOA, ZNF143, CCDC88B, SHANK3, MLH1, RBM12B, NUDT4, TMEM45A, AHDC1, DNAH5, QTMAN, EPG5, BAZ2B,
CYP4B1, NALF2, NXF3, IFT81, PRC1, ARHGAP45, CD3E, SIDT2, KRTAP5-8, CBS, RTL3, AGTR1, REV3L, IL31RA, AMOTL1, LRRC8E, TRO, TMPRSS15, KRTAP13-1, TMEM64, TRA2A, ARHGEF38, HOXC12, ZDHHC1, DPP3,
SEZ6, CAMK1G, NHLRC1, PGBD2, MAST1, PLCD3, GATAD2A, ZNF490, KATNIP, HOXB2, KRT6C, ACSS1, RMND1, PRR14, CRB2, SLC25A34, P2RX2, SLCO6A1, IL2RB, SHPRH, RSPH14, TAF7L, FGF12, ZNF419, HTRA2,
CBLN1, ARHGEF16, GORASP2, AFAP1, APH1B, CCNL2, PCDH11X, ARHGEF17, B3GNT9, CYP2F1, ZNF695, AGRN, GRIA3, ZFP91, SHROOM1, YIPF2, BSN, PCP4L1, DAB2, PRLHR, KCNMB4, FHIT, DRD5, MTG2, ESX1,
CCDC15, ADAM7, TRIM2, GMNN, ADGRA2, ERC2, USP28, MLH3, PUM3, CST11, PABPC1, RELN, MGAT5, OR51E1, TUBA8, PGAP2, SHISA5, PLEKHF1, CACNA2D4, LAMB3, CHCHD6, SLC35C1, ISL2, ZIM2, PLSCR5,
RNF128, PSMA4, GPR75, RADIL, LAPTM4A, NHSL3, TM9SF1, BIRC6, SLC9C1, MLLT1, RGN, XIRP2, CPAMD8, POC1B, CHST9, OR5AC2, RNF148, NOS1, ZNF862, KCNS2, TTLL3, CATSPER4, PHIP, FUT9, ROCK2,
DNMT3A, ANKRD31, KIT, TTL, DRC11, HLA-DPB1, MMS22L, STAT6, GABRR2, A2ML1, LOC342541, COL15A1, ZBED4, TRIM38, NASP, WTAP, MAP3K19, GATA6, RBMS1, SALL1, FSCB, ADGRA1, MIR7-3HG, ZNF225, ULK1,
SSU72, MRGPRE, GOLM2, KLK5, CWF19L2, NOL6, KRT71, SAFB2, PPP1R3D, KCNJ12, PICK1, RFX6, ATAD5, ZNF205, TYMS, CEP126, TYW1, SPAST, CLCN2, SUPT5H, BBS10, AKR7A3, ZNF681, MAP4K2, BLK,
HDAC11, ZNF322, ARMCX1, CEP170, POM121C, AMY2A, TBC1D8, PCDHGA10, FBXO22, AJAP1, SC5D, SNRPD1, B4GALNT4, KDM4E, LDLRAD2, DUOXA1, BAHCC1, CAVIN2, C3, ZNF26, ATF7IP, SLC9A3, GATA5, PKDREJ, BAG3,
PIGO, PIGN, ADGRG6, GPC6, DPYSL3, CROT, HSPG2, ARID5B, COL11A2, RNF213, ETV3, ATP7A, CTPS2, PDE12, PSD2, NOTCH1, OR51A4, COL4A6, KSR1, SH2D3C, CNTNAP5, MYH15, GREB1L, ZNF57, OR10G9,
RLIM, OR4F15, GLB1L3, ALPK2, PHF12, PAG1, GARRE1, TNF, CD177, LINGO1, MRPS17, TCFL5, BLTP3A, ZNF160, SLIT3, PHB1, THADA, UNC119, FADS1, PHACTR2, ATP13A1, ZNF358, PGD, TRIM45, SYT9,
MCOLN1, OR10J5, MBD2, POC1A, TMEM128, RNF144A, CCDC33, TEX15, MON1A, TAF4, DNAH14, UMOD, NLRC5, SIX3, NUDT2, MYO5C, GHR, ARHGEF12, WFIKKN2, HECTD2, PLEKHG4B, SLC13A4, CUL1, ALG3, TRAPPC8,
BIN1, SIAH2, MEMO1, SLC29A3, TRIP10, GPR87, NSD2, HCFC1, OR10G7, PLAUR, CNOT2, ZNF114, IRS4, SCN10A, FZD6, OLFML2A, ZMIZ1, OSBP2, PRORP, ZIK1, DENND6A, ZNF717, ADARB2, NBAS, EDNRB,
PARP14, EXOC2, SHF, CCDC17, FMNL3, GAD1, LACTB, RDX, ELFN2, MYH1, MTERF1, MEOX2, OTOP2, SRRM4, NTRK2, MEGF11, TBCCD1, ZP2, SLC27A2, NUBP1, TEX14, EBF1, RTF2, EXOSC3, SBF2,
MTAP, PPP2R3C, ALOX12B, ZDHHC5, RNF130, MIDN, ZNF680, PIK3C3, PCDHGA6, RPS6KA1, CBFA2T3, NRAP, SCAF11, CDKN2A, CREBBP, ITPRID1, PTCHD1, PGM5, SERPIND1, CDH20, UBA6, MGMT, HIVEP1, CUL9, E4F1,
PRM2, STAB2, SEMA4B, SHANK2, COL5A3, GRIN2B, NFIA, FAM120B, DUXA, SORL1, GRM3, SGK2, TUBGCP6, PDZD2, CSTL1, ADRA2B, SGSM1, SYT12, AIPL1, ATR, AGFG1, PCDHB15, FAM47E, FCN2, NOS3,
GNMT, ANKRD13C, POTEH, CYP4X1, FGGY, FREM3, SLC35A1, ANOS1, KLK1, HAPLN3, PCDHB12, NR2C1, FRMPD3, CSE1L, SLC5A2, BRCA2, SRCAP, PARP10, PON2, RAB43, COQ7, ESCO2, ATP11C, SLC26A8, ZC3H10,
LCE5A, PPP1R16B, SCML2, L1CAM, CALR, OR10G4, NBEA, SLTM, CCNA1, DSCC1, ANKHD1-EIF4EBP3, CXXC1, CHPF2, MAGEA12, CPT1A, LMF1, SLCO1B3, TNC, SORBS2, SPN, GSTK1, NUDT18, DRC10, FOXN3, CCSER1,
FGA, UGT2B4, TDRD5, SRPK3, PRUNE2, GABRG2, PGLYRP1, JAKMIP2, RPRM, FAM91A1, DIS3L2, RC3H2, LAMA2, SMARCAD1, ARAP1, EPHA5, UBE2G2, S1PR1, CMPK1, RACGAP1, MED12, COL9A1, NRIP1, TMEM132D, OR5H2,
DMRTA1, HSPD1, PRDM10, MEIS1, PCDHB10, EPB41L2, TUBGCP2, DNAJC12, STAG3, KIF5C, ZFAND4, RPL10A, CABLES1, KCNK9, PLXNA1, PCK2, DVL3, SPINT1, RABL6, ZNF629, ACIN1, HUS1, TNMD, TRIM72, ALX4,
ERN1, JAKMIP1, EEF1DP1, LYPD4, TLE3, MYO18B, ABHD16B, UBAC2, EPHA4, CENPN, SELP, SLC13A3, PHF10, ADAMTS2, ZNF549, NFIX, MTMR10, OR2G3, INTS2, INTS8, PDHX, CLIC2, UGGT2, H2AC1, C4BPA,
TMTC4, ZNF614, EEF1A2, BYSL, DPP6, RPTN, ADCK2, MBL2, PLAC1, NLRP7, UBL4A, ZZZ3, UBXN2B, PLEKHJ1, NUP155, RPS6KC1, ADAMTS16, AURKA, FAM53B, PDS5B, ZNF510, ZNF763, CP, IRF3, ZNF711,
PRR5-ARHGAP8, PARP2, DAXX, RIMS3, PIK3C2B, CPVL, USP34, PKN1, ITSN1, MAPK8IP1, SUGP2, SUN1, SNX25, RALGAPA1, RBM10, WSCD1, ZNF527, INHBE, KIAA2013, THOC7, NABP2, UCK1, DSP, IGF1R, GABARAPL1,
CPPED1, PRDM11, MAGEB6, MTOR, DTL, OR2L2, NT5DC1, MMAA, RORA, RAB11FIP4, CEL, RB1CC1, TRIM29, ACTC1, ZNF575, EPN1, CDKN2AIP, CYP2C9, SOX21, RAB5A, BACH2, FOXO3, ATP8A2, UBE3B, CHRND
